GO term: regulation of peroxisome proliferator activated receptor signaling pathway
Species: Macaca mulatta
Database: Gene Ontology annotations
Description: Any process that modulates the frequency, rate or extent of the peroxisome proliferator activated receptor signaling pathway.
Identifier: GO:0035358
Synonyms: regulation of peroxisome proliferator activated receptor signalling pathway; regulation of peroxisome proliferator-activated receptor signaling pathway; regulation of PPAR signaling pathway
Parent terms: is a regulation of intracellular signal transduction
Regulates: regulates peroxisome proliferator activated receptor signaling pathway
Child terms with annotated genes: negative regulation of peroxisome proliferator activated receptor signaling pathway (2); positive regulation of peroxisome proliferator activated receptor signaling pathway (6)
Aspect: biological process
Evidence codes: IEA electronic annotation

Genes annotated directly (1):
- SIRT1 (sirtuin 1): involved in, IEA

Further genes annotated to more specific terms (8):
PAQR3, PTGIS, FABP5, CITED2, LMO3, ASXL2, GPS2, PLIN5
